# negative regulation of dendritic cell dendrite assembly

Organism: Rattus norvegicus
Source: Gene Ontology annotations
Aspect: biological process
Evidence codes: ISO sequence orthology

Any process that stops, prevents or reduces the frequency, rate or extent of dendritic cell dendrite assembly.

Genes annotated directly (1):
- Ccl21 (C-C motif chemokine ligand 21): involved in, ISO

Identifier: GO:2000548
Parent terms: is a negative regulation of plasma membrane bounded cell projection assembly; is a regulation of dendritic cell dendrite assembly
Regulates: negatively regulates dendritic cell dendrite assembly
